PMC9538974-JCB 202111137 TableS3.xlsx-AD16 EX527 Up Genes GO BP-Unnamed 113
Homo sapiens, Enrichr library Rummagene signatures

Study: PMC9538974
Set type: gene sets mined from supplementary tables of open-access papers
Resource: https://rummagene.com/

Labelled up (20):
- NTNG2 (netrin G2)
- CDC42BPB (CDC42 binding protein kinase beta)
- PLCD1 (phospholipase C delta 1)
- ACACA (acetyl-CoA carboxylase alpha)
- RAB11FIP3 (RAB11 family interacting protein 3)
- RBPJ (recombination signal binding protein for immunoglobulin kappa J region)
- FARP1 (FERM, ARH/RhoGEF and pleckstrin domain protein 1)
- SHANK1 (SH3 and multiple ankyrin repeat domains 1)
- ERC1 (ELKS/RAB6-interacting/CAST family member 1)
- ULK2 (unc-51 like autophagy activating kinase 2)
- SZT2 (SZT2 subunit of KICSTOR complex)
- SCAP (SREBF chaperone)
- MAPKAPK2 (MAPK activated protein kinase 2)
- PTPRS (protein tyrosine phosphatase receptor type S)
- HTT (huntingtin)
- ST3GAL2 (ST3 beta-galactoside alpha-2,3-sialyltransferase 2)
- ITGA11 (integrin subunit alpha 11)
- CHI3L1 (chitinase 3 like 1)
- TUBA4A (tubulin alpha 4a)
- NCOA6 (nuclear receptor coactivator 6)
